central nervous system myelin formation (GO:0032289)
Mus musculus, miEAA, GO Annotations indirect mature

microRNAs (8):
- mmu-miR-124-3p
- mmu-miR-17-5p
- mmu-miR-324-3p
- mmu-miR-340-5p
- mmu-miR-34b-5p
- mmu-miR-541-5p
- mmu-miR-7b-5p
- mmu-miR-9-5p
